Organism: Homo sapiens
Source: Harmonizome dataset WikiPathways Pathways 2024
Set type: pathway
Association: protein-pathway associations from curated pathways
Measurement: association by literature curation

Genes (7):
GCG GLP1R IL6 IL6R INS SLC2A1 SLC2A2

Gene set: GLP 1 in pancreatic islet cells
Link: https://www.wikipathways.org/pathways/WP5447.html
